Organism: Homo sapiens
Source: Orphanet rare diseases and associated genes

Associated genes (1):
- MPC1: disease-causing germline mutation(s), PMID:22628558

Disease: Mitochondrial pyruvate carrier deficiency
A rare pyruvate metabolism disorder characterized by neonatal onset of a mitochondrial encephalopathy with global developmental delay and the biochemical characteristics of lactic acidosis and increased serum pyruvate with normal lactate/pyruvate ratio. Additional reported manifestations include epilepsy, peripheral neuropathy, hypotonia, nystagmus, extensor plantar responses, hepatomegaly, and craniofacial dysmorphism (such as progressive microcephaly, epicanthus, long philtrum, and thin upper lip).
Identifier: ORPHA:447784
Parent terms: is a Pyruvate metabolism disorder; is a Neurometabolic disease
